Organism: Homo sapiens
Source: Gene Ontology annotations
Aspect: biological process
Evidence codes: IMP mutant phenotype

Genes annotated directly (1):
- RPL26 (ribosomal protein L26): involved in, IMP PMID:16213212

GO term: positive regulation of intrinsic apoptotic signaling pathway in response to DNA damage by p53 class mediator
Any process that activates or increases the frequency, rate or extent of intrinsic apoptotic signaling pathway in response to DNA damage by p53 class mediator.
Identifier: GO:1902167
Synonyms: up regulation of intrinsic apoptotic signaling pathway in response to DNA damage by p53 class mediator; up-regulation of intrinsic apoptotic signaling pathway in response to DNA damage by p53 class mediator; upregulation of intrinsic apoptotic signaling pathway in response to DNA damage by p53 class mediator
Parent terms: is a regulation of intrinsic apoptotic signaling pathway in response to DNA damage by p53 class mediator; is a positive regulation of intrinsic apoptotic signaling pathway in response to DNA damage; is a positive regulation of intrinsic apoptotic signaling pathway by p53 class mediator
Regulates: positively regulates intrinsic apoptotic signaling pathway in response to DNA damage by p53 class mediator
